# Foxo3

Organism: Rattus norvegicus
Source: miEAA, miRTarBase mature

microRNAs (3):
- rno-miR-27a-3p
- rno-miR-212-3p
- rno-miR-132-3p
